mesonephric duct morphogenesis
Homo sapiens, Gene Ontology annotations

The process in which the anatomical structures of the mesonephric duct are generated and organized. A mesonephric duct is a tube drains the mesonephros.

Identifier: GO:0072180
Parent terms: is a mesonephric tubule morphogenesis; is a nephric duct morphogenesis; part of mesonephric duct development
Aspect: biological process
Evidence codes: IEA electronic annotation; ISS sequence or structural similarity

Genes annotated directly (2):
- GPC3 (glypican 3): involved in, ISS
- OSR1 (odd-skipped related transcription factor 1): involved in, ISS; IEA
